Organism: Gallus gallus
Source: Gene Ontology annotations
Aspect: molecular function
Evidence codes: IEA electronic annotation

Genes annotated directly (2):
- NMUR1: enables, IEA
- NMUR2: enables, IEA

GO term: neuromedin U binding
Interacting selectively and non-covalently and stoichiometrically with neuromedin U, a hypothalamic peptide involved in energy homeostasis and stress responses.
Identifier: GO:0042924
Synonyms: NMU binding
Parent terms: is a neuropeptide binding
